Gene set: Acute Lung Injury
Species: Homo sapiens
Database: Enrichr library DisGeNET
Set type: genes associated with a disease
Resource: https://www.disgenet.org

Genes (23):
EPHX1, IL1B, PLAU, MYLK, TFF1, CAT, IL33R, TFF2, FAS, TXN, FASLG, APOA1, CXCL2, ASCL1, MST1R, NFE2L2, TGFB1, ICAM1, EDN1, VIP, ACVR1, PPARG, TNFAIP6
